Gene set: FLUNITRAZEPAM
Species: Homo sapiens
Database: Harmonizome dataset DGIdb Drug Targets 2026
Link: https://dgidb.org/results?searchType=drug&searchTerms=FLUNITRAZEPAM
Set type: drug
Association: protein-drug associations by data aggregation and curation
Measurement: association by data aggregation

Genes (19):
TSPO, GABRG1, GABRA3, GABRA5, GABRA2, GABRA4, GABRA6, GABRA1, GABRQ, GABRE, GABRD, GABRB3, GABRB1, GABRG2, GABRP, GABRB2, GABRG3, CYP2C19, CYP3A4
